Branched-chain amino acid catabolism
Homo sapiens, miEAA, miRPathDB Reactome mature

microRNAs (1):
hsa-miR-3126-3p
